Organism: Homo sapiens
Source: Enrichr library Rummagene signatures
Set type: gene sets mined from supplementary tables of open-access papers
Resource: https://rummagene.com/

Labelled up (11):
PDHA2, VARS1, PTPRF, BCAT1, IARS2, IARS1, BCAT2, PDHB, PDHA1, LARS2, VARS2

Set: PMC4496176-oncotarget-06-8687-s002.xls-prostate up-regulated-Unnamed 7
Study: PMC4496176
